Organism: Mus musculus
Source: miEAA, TransmiR Transcription factors precursor

microRNAs (1):
- mmu-mir-5620

microRNA set: Nacc1
